Phenotype: Persistent viremia
Species: Homo sapiens
Database: Human Phenotype Ontology gene annotations
Description: Persistence of virus in the blood circulation longer than would be normal in an immunocompetent host.
Identifier: HP:0032248
Parent terms: is a Viremia; is a Severe infection
Child terms with annotated genes: Persistent EBV viremia (19); Persistent CMV viremia (8)

Genes with this phenotype in their diseases (1):
- CTPS1 (CTP synthase 1): combined immunodeficiency due to CTPS1 deficiency (OMIM:615897, 1/5)

Further genes annotated to more specific terms (23):
- CD27 (CD27 molecule)
- CD28 (CD28 molecule)
- DEF6 (DEF6 guanine nucleotide exchange factor)
- FLT3LG (fms related receptor tyrosine kinase 3 ligand)
- IKZF3 (IKAROS family zinc finger 3)
- IL27RA (interleukin 27 receptor subunit alpha)
- IL2RB (interleukin 2 receptor subunit beta)
- IRF4 (interferon regulatory factor 4)
- ITK (IL2 inducible T cell kinase)
- ITPR3 (inositol 1,4,5-trisphosphate receptor type 3)
- LAT (linker for activation of T cells)
- MAGT1 (magnesium transporter 1)
- PGM3 (phosphoglucomutase 3)
- PIK3CD (phosphatidylinositol-4,5-bisphosphate 3-kinase catalytic subunit delta)
- PIK3R1 (phosphoinositide-3-kinase regulatory subunit 1)
- PRKCD (protein kinase C delta)
- REL (REL proto-oncogene, NF-kB subunit)
- STK4 (serine/threonine kinase 4)
- TET2 (tet methylcytosine dioxygenase 2)
- TNFRSF9 (TNF receptor superfamily member 9)
- TOM1 (target of myb1 membrane trafficking protein)
- TPP2 (tripeptidyl peptidase 2)
- TRAC (T cell receptor alpha constant)
